NONHSAG036012
Homo sapiens, miEAA, NPInter mature

microRNAs (7):
- hsa-miR-532-3p
- hsa-miR-3184-3p
- hsa-miR-330-3p
- hsa-miR-217-5p
- hsa-miR-613
- hsa-miR-218-1-3p
- hsa-miR-326
